Relations of Homo sapiens TNFAIP8L3 in MSigDB transcription factor motif sets, through Pathway Commons

TNFAIP8L3 has its expression controlled by GTF3A.